Disease: Microtia-Anotia
Species: Rattus norvegicus
Database: Rat Genome Database disease ontology annotations
Identifier: DOID:9003270
Parent terms: is a Congenital Microtia
Evidence codes: ISO sequence orthology

Genes annotated directly (1):
- Hoxa1 (homeobox A1): ISO from OMIA PMID:26035869
